Organism: Homo sapiens
Source: ChEA3 tissue library, colon
Content: genes co-expressed with the factor in samples of this tissue

Co-expressed genes (300):
STMND1, AC105339.1, IARS2P1, RP1L1, AMD1P4, RP11-15G8.1, ASB18, RHD, VSX1, GALR1, CCDC38, RP11-597D13.7, RP11-44F14.1, RP11-346I3.2, PCDHB11, NEK8, EYS, GYG2P1, RDH16, SEC14L5, MACROD2, AGBL1, METTL6, CNDP1, KIR3DX1,
SLC1A6, RP11-74M13.4, KIF6, MTND1P10, ZNF667, RP11-58E21.1, OLAH, ABRA, THAP6, TOGARAM2, GLB1L3, NANOG, PGBD4, MTRFR, ZNF835, CFAP221, RSKR, ZNF233, PCDHA4, NEGR1, FRRS1L, GRM6, DENND2C, ZDHHC15, ZNF382,
SPATA6L, MCF2L2, ZNF626, GLRA3, ANKRD20A3P, KLRD1, KIAA2012, GRK7, METTL8, PRR19, ABCA9, KCNMB3, DRAXIN, ZNF527, ZNF493, MGAT4C, ZNF486, RFTN2, FLACC1, TMEM116, PATE4, CATSPERG, SLC26A8, ZNF284, CLLU1,
RP11-386I23.1, WHAMMP2, EFCAB6, ZIM3, ZNF555, CFAP251, TCAF2, FBXO15, SSTR2, CFAP97D1, ZNF713, ZNF660, HNRNPA1P54, L2HGDH, CLN5, SLFN12L, PCDHA10, NPAP1, LINC02898, FGF13, CD300LD, PUS7L, C2orf81, SRD5A1, RP13-130D24.1,
CRB1, ARHGAP28, FAM47E, CACNA1A, ZNF557, KRTAP9-6, CACNG8, CDKL5, KCNB1, KCNA7, TPTE2P2, CCDC144A, ZNF445, TLL2, YWHAQP5, ZKSCAN3, ZNF780A, EFCAB12, KATNAL2, XKR5, ERVW-1, CRYBB2P1, WDR17, FOXL2NB, CCDC122,
OLA1P3, CCL16, CTCFL, RP5-1000K24.2, ZNF670-ZNF695, KYNU, MAGI2, ZSCAN30, DELEC1, CFAP69, CFAP92, EXD1, CASP14, PDE11A, ZFP42, RP11-169L17.3, MTO1, RP11-484L7.2, EFHC1, ZNF675, TTC34, UNC80, MYO15A, CDK4P1, ZNF843,
ASPA, EPPIN, TTC7B, CACNB4, SCLY, LETM2, SPTLC3, ADGRD2, NIFKP4, AC007040.11, SLC25A45, C2orf92, CHST12, TMC2, USP8, SCRG1, HTN1, SERPINB10, KCNJ14, CCDC144BP, INTU, PKD1L2, ZFP82, ZNF333, AP002962.1,
SEC14L6, WTIP, STK33, AP003068.18, AL023806.1, ZNF500, MYCBPAP, SCD5, ZNF26, CNR2, AC008072.1, KIN, GTF2IP3, PINLYP, TERB1, MORN3, ZNF826P, GRM7, FBXL20, GPR137C, ADAM32, ZNF99, RGSL1, PPM1K, NKAP,
RAD51D, ZNF234, CYP4F8, ZNF426, TPTEP1, ORC6, ZNF419, TSPAN10, BTBD7P1, LDHAL6CP, ZYG11A, RP11-453N18.1, NPFFR1, REV3L, PLEKHD1, CTD-2554C21.2, SUCLG2P4, LRRC2, P2RX5-TAX1BP3, UNC13C, ZNHIT3, ZC3H11D, RILPL1, TCTN1, SLC13A4,
CTD-2206N4.4, KCNV1, RP11-99A14.1, EML6, OPA3, TBC1D7, ZNF562, TPH2, TIGD1, MR1, AP006285.1, AP006285.2, TRMT9B, ACADL, RP11-34P1.1, FAM228B, ZNF200, HRH4, SLC7A14, NABP1, HTN3, IDO2, SLC4A8, GTF2IP7, CLN8,
CIMIP5, CYB5R5, ZNF891, AC156455.2, DRC8, SLC36A3, HTRA4, AKR1B15, RP11-307A17.2, SAG, CCDC169, PRORY, POLN, FAM221A, ZNF19, AP4S1, INO80C, RP11-313J2.1, CRX, LCLAT1, ZNF829, TMEM78, KLHL33, CYP1A2, CA5B,
ZNF385D, XRCC2, KCNH5, ANKRD20A19P, PPP5D1P, C12orf76, CTD-2311M21.2, BEND2, CSPG4P12, ATG10, TRAPPC3L, DNAH5, TMEM213, YIPF6, NOS2P3, CCDC30, CYP46A1, NXNL2, POU5F2, WDR93, OR11A1, CEP43, SHISAL2A, GNRHR2, ORC4

Transcription factor: ZNF487 (zinc finger protein 487)
